Organism: Caenorhabditis elegans
Source: WormEnrichr library GO Biological Process AutoRIF Predicted zscore
Set type: genes predicted for the term from their co-expression with genes already linked to it

Genes (200):
athp-1, smc-4, plk-3, ani-1, bltp-2, vbh-1, clk-2, C10G11.6, Y57A10A.31, rmh-1, H05L14.2, dna-2, crml-1, kca-1, npp-10, rcor-1, rbm-26, cey-2, inpp-4B, unc-71, dock-11, sas-1, larp-5, par-3, T24D1.3,
cbd-1, npp-9, cpb-3, nos-3, F33E11.3, hrde-1, C27D9.1, rict-1, mrp-7, ect-2, dgk-4, scc-3, dagl-2, gld-4, meg-1, ubxn-3, F56C9.10, zyg-9, daf-18, W06B4.1, ifet-1, pgap-1, egg-1, H04D03.2, Y48G1C.8,
mex-1, mre-11, nemp-1, rnp-8, smc-6, acs-13, zwl-1, pqn-20, mrp-4, F46B6.5, K12D12.5, M106.2, mcm-2, F13B12.6, rga-3, msh-6, usip-1, C50B6.3, C01F1.6, memi-1, pold-1, puf-5, Y41D4B.4, hrpu-1, W04A8.6,
sumv-1, mask-1, cyld-1, egg-3, trcs-2, tbc-2, lin-36, parp-1, T07C4.3, samp-1, uba-2, mel-28, R119.1, Y59A8B.21, dgtr-1, mip-2, Y50D7A.8, cept-2, cdc-48.1, maco-1, wdr-5.3, puf-8, bath-40, hpo-40, puf-11,
scc-1, par-4, C50F2.2, dog-1, C50E3.5, cye-1, ints-2, rsa-2, gla-3, pup-2, lotr-1, nefr-1, gsox-1, sqv-5, rme-2, rskn-1, gld-3, ztf-20, F31F6.1, F41H10.3, ZK688.5, icp-1, C14B1.7, ced-3, T11G6.5,
egg-2, mex-5, puf-3, lex-1, attf-3, Y53F4B.9, taf-6.2, npp-7, npp-14, cpg-1, ntl-2.2, F45F2.10, klp-19, egg-6, wago-1, apx-1, sep-1, duo-1, xnd-1, D1044.6, wago-4, arid-1, sel-5, F54E12.2, pole-1,
ptc-1, Y56A3A.16, npp-8, ppm-1.D, gfat-1, C32D5.10, elli-1, hcp-1, K11H3.4, memi-3, usp-4, let-711, wee-1.3, rpn-1, cgh-1, F26F2.7, let-99, tsct-2, puf-10, chs-1, uba-1, kin-4, Y65A5A.2, him-1, M04F3.5,
R05H10.3, cul-3, pod-1, rpn-2, glp-1, gfat-2, gls-1, maph-1.2, efa-6, rad-54.L, tbc-20, ima-2, oops-1, B0511.12, sup-17, slmp-1, T19B4.5, lat-1, nos-1, gld-1, F26G1.1, pqn-59, cnk-1, npp-3, mut-7

Set: establishment of protein localization to membrane (GO:0090150)
